Organism: Homo sapiens
Source: DGIdb

Targets (7):
- ALOX15 (arachidonate 15-lipoxygenase): DTC
- CYP2C9 (cytochrome P450 family 2 subfamily C member 9): DTC
- CYP3A4 (cytochrome P450 family 3 subfamily A member 4): DTC
- GAA (alpha glucosidase): DTC
- HPGD (15-hydroxyprostaglandin dehydrogenase): DTC
- MAPT (microtubule associated protein tau): DTC
- TRPV4 (transient receptor potential cation channel subfamily V member 4): inhibitor; GuideToPharmacology

Compound: AM404
